# STK4 (serine/threonine kinase 4)

Organism: Homo sapiens
Source: KEA3, GTEx.coexp library
Content: genes co-expressed with the kinase across GTEx samples

Co-expressed genes (300):
ABI3, ACAP1, ADAM8, ADCY7, ADGRG5, AIM2, AKNA, ANKRD44, ANXA2R, AOAH, APAF1, APBB1IP, APOBEC3B, APOBEC3D, APOBEC3F, APOBEC3G, APOBEC3H, ARAP1, ARHGAP15, ARHGAP25, ARHGAP30, ARHGAP45, ARHGAP9, ARID3A, ARID3B,
ARPC1B, ARPC5, B2M, BATF, BAX, BCL2A1, BIN2, BTK, CAPZA1, CARD11, CARD8-AS1, CASP1, CASP8, CCR4, CCR7, CD180, CD244, CD27, CD28, CD300A, CD37, CD48, CD52, CD53, CD58,
CD84, CD86, CD96, CDC42SE1, CDC42SE2, CEACAM21, CERKL, CGAS, CHST11, CLEC2D, CORO1A, CORO7, COTL1, CRLF3, CSK, CTSS, CXCR3, CXorf38, CYBB, CYTH1, CYTIP, DCP2, DEF6, DENND1C, DENND2D,
DLEU2, DOCK2, DOCK8, DOK1, DOK3, DUSP2, ELF4, EVI2B, FCMR, FERMT3, FGD3, FMNL1, FYB1, GFI1, GIMAP2, GMIP, GNGT2, GPR132, GPR171, GPR174, GPR65, GPSM3, GRAP, GRAP2, GRB2,
GRK6, GVINP1, HCP5, HCST, HELB, HLA-A, HLA-B, HLA-F, HSH2D, IFI30, IFNAR2, IGFLR1, IKZF1, IKZF3, IL12RB1, IL21R, IL27RA, IL2RB, IL2RG, INPP5D, IRAG2, IRF2, IRF5, IRF7, ISG20,
ITGA4, ITGAL, ITGB2, ITGB2-AS1, ITGB7, JAK3, KCNA3, KLHL6, LAPTM5, LAT2, LAX1, LCK, LCP1, LCP2, LILRB1, LIMD2, LINC00426, LINC00528, LINC00877, LINC00954, LINC01215, LINC01841, LITAF, LMNB1, LPXN,
LSP1, LY86, LY9, LYN, MAP4K1, MAP4K2, MCTP2, MCUB, MEF2B, MEFV, MFNG, MICB, MIR3667HG, MOB1A, MOB3A, MSL3, MX2, MYD88, MYO1G, NAPSB, NCF1, NCF1B, NCF1C, NCF2, NCKAP1L,
NFKBID, NFKBIE, NIN, NLRC3, NLRC5, NMI, NPAT, NRROS, P2RY10, P2RY8, PARP8, PARVG, PATL2, PCED1B-AS1, PDE6G, PIK3AP1, PIK3CD, PIK3CG, PIK3R5, PLCG2, PLEK, POU2F2, PPP1R18, PSMB10, PSMB8,
PSMB8-AS1, PSMB9, PSTPIP1, PTPN22, PTPN6, PTPN7, PTPRC, PTPRCAP, PYHIN1, RAB8A, RAB8B, RAC2, RASAL3, REL, RELT, RGS19, RHOF, RHOH, RILPL2, RIN3, RINL, RIPOR2, RIT1, RNASET2, RNF149,
RNF166, RPS6KA1, RUBCNL, RUNX3, SAMSN1, SASH3, SCIMP, SCLT1, SCML4, SH3KBP1, SIPA1, SIT1, SKAP1, SLAMF6, SLAMF7, SLC15A4, SLFN12L, SMCHD1, SNX11, SNX20, SOWAHD, SP110, SP140, SPN, SRGN,
ST8SIA4, STAP1, STK10, STK17A, STK17B, SYK, TAGAP, TAP1, TASL, TBC1D10C, TBX21, TCF7, TGFB1, THEMIS2, TIGIT, TLR10, TLR6, TMC8, TMEM156, TMSB4X, TNF, TNFAIP8, TNFRSF13C, TNFRSF9, TNFSF13B,
TNFSF8, TRAF3IP3, TRAT1, TRIM21, TRIM22, TRIM25, TRPV2, TSPOAP1-AS1, TXK, TYK2, UBASH3A, UNC13D, USP4, VAV1, VHL, WAS, WDFY4, WIPF1, ZBP1, ZC3H12D, ZC3HAV1, ZNF101, ZNF267, ZNF394, ZNF831
